Organism: Sus scrofa
Source: Gene Ontology annotations
Aspect: molecular function
Evidence codes: IBA biological aspect of ancestor; IEA electronic annotation; ISS sequence or structural similarity

Genes annotated directly (1):
- PIGK (phosphatidylinositol glycan anchor biosynthesis class K): enables, IEA; IBA; ISS

GO term: GPI-anchor transamidase activity
Catalysis of the formation of the linkage between a protein and a glycosylphosphatidylinositol anchor. The reaction probably occurs by subjecting a peptide bond to nucleophilic attack by the amino group of ethanolamine-GPI, transferring the protein from a signal peptide to the GPI anchor.
Identifier: GO:0003923
Parent terms: is a cysteine-type endopeptidase activity; is a transferase activity, transferring nitrogenous groups
